negative regulation of viral entry into host cell (GO:0046597)
Homo sapiens, miEAA, GO Annotations indirect mature

microRNAs (187):
hsa-let-7a-5p, hsa-miR-1-3p, hsa-miR-103b, hsa-miR-1185-5p, hsa-miR-1207-5p, hsa-miR-122-5p, hsa-miR-1226-5p, hsa-miR-124-3p, hsa-miR-1276, hsa-miR-128-3p, hsa-miR-1294, hsa-miR-1304-5p, hsa-miR-130a-3p, hsa-miR-130b-3p, hsa-miR-1321, hsa-miR-1323, hsa-miR-140-3p, hsa-miR-146a-5p, hsa-miR-147a, hsa-miR-15b-3p, hsa-miR-17-5p, hsa-miR-1827, hsa-miR-1909-3p, hsa-miR-190a-3p, hsa-miR-190a-5p,
hsa-miR-190b-5p, hsa-miR-1910-3p, hsa-miR-19a-3p, hsa-miR-19b-3p, hsa-miR-21-5p, hsa-miR-216a-3p, hsa-miR-218-5p, hsa-miR-219a-1-3p, hsa-miR-221-5p, hsa-miR-224-5p, hsa-miR-24-3p, hsa-miR-2467-3p, hsa-miR-25-3p, hsa-miR-26b-5p, hsa-miR-2861, hsa-miR-301a-3p, hsa-miR-301b-3p, hsa-miR-30a-5p, hsa-miR-3120-3p, hsa-miR-3126-5p, hsa-miR-3161, hsa-miR-3174, hsa-miR-3176, hsa-miR-3194-3p, hsa-miR-3198,
hsa-miR-32-5p, hsa-miR-324-5p, hsa-miR-335-5p, hsa-miR-34a-5p, hsa-miR-3605-5p, hsa-miR-3609, hsa-miR-3612, hsa-miR-363-3p, hsa-miR-3650, hsa-miR-3652, hsa-miR-3665, hsa-miR-3666, hsa-miR-367-3p, hsa-miR-3674, hsa-miR-3679-5p, hsa-miR-3681-3p, hsa-miR-3689a-5p, hsa-miR-3689b-5p, hsa-miR-3689d, hsa-miR-3689e, hsa-miR-3689f, hsa-miR-377-5p, hsa-miR-3911, hsa-miR-3922-3p, hsa-miR-3934-5p,
hsa-miR-4257, hsa-miR-4270, hsa-miR-4295, hsa-miR-4309, hsa-miR-4316, hsa-miR-4325, hsa-miR-4430, hsa-miR-4441, hsa-miR-4446-3p, hsa-miR-4510, hsa-miR-451b, hsa-miR-4524b-3p, hsa-miR-4533, hsa-miR-454-3p, hsa-miR-455-3p, hsa-miR-4638-5p, hsa-miR-4649-5p, hsa-miR-4651, hsa-miR-4654, hsa-miR-4656, hsa-miR-4700-3p, hsa-miR-4712-3p, hsa-miR-4736, hsa-miR-4739, hsa-miR-4747-5p,
hsa-miR-4756-5p, hsa-miR-4757-5p, hsa-miR-4763-3p, hsa-miR-4769-5p, hsa-miR-486-3p, hsa-miR-503-3p, hsa-miR-504-3p, hsa-miR-518a-5p, hsa-miR-5196-5p, hsa-miR-520g-3p, hsa-miR-520h, hsa-miR-527, hsa-miR-539-5p, hsa-miR-541-3p, hsa-miR-548ah-5p, hsa-miR-548an, hsa-miR-548av-3p, hsa-miR-548g-3p, hsa-miR-548o-3p, hsa-miR-548u, hsa-miR-552-3p, hsa-miR-558, hsa-miR-5691, hsa-miR-571, hsa-miR-584-3p,
hsa-miR-593-5p, hsa-miR-599, hsa-miR-603, hsa-miR-608, hsa-miR-6083, hsa-miR-6086, hsa-miR-6127, hsa-miR-6129, hsa-miR-6130, hsa-miR-6132, hsa-miR-6133, hsa-miR-644a, hsa-miR-6499-3p, hsa-miR-650, hsa-miR-6511a-5p, hsa-miR-6516-5p, hsa-miR-654-5p, hsa-miR-6721-5p, hsa-miR-6722-3p, hsa-miR-6728-3p, hsa-miR-6729-5p, hsa-miR-6732-5p, hsa-miR-6734-5p, hsa-miR-6741-3p, hsa-miR-6744-3p,
hsa-miR-6748-5p, hsa-miR-6752-5p, hsa-miR-6753-5p, hsa-miR-6754-5p, hsa-miR-6756-5p, hsa-miR-6759-5p, hsa-miR-6766-5p, hsa-miR-6784-5p, hsa-miR-6793-5p, hsa-miR-6798-5p, hsa-miR-6805-3p, hsa-miR-6828-3p, hsa-miR-6834-5p, hsa-miR-6836-5p, hsa-miR-6842-5p, hsa-miR-6851-5p, hsa-miR-6867-5p, hsa-miR-6875-5p, hsa-miR-6878-3p, hsa-miR-6880-5p, hsa-miR-7110-5p, hsa-miR-7113-5p, hsa-miR-7151-3p, hsa-miR-7161-5p, hsa-miR-744-5p,
hsa-miR-767-3p, hsa-miR-7847-3p, hsa-miR-8070, hsa-miR-8073, hsa-miR-8080, hsa-miR-8087, hsa-miR-8485, hsa-miR-877-3p, hsa-miR-9-5p, hsa-miR-92a-3p, hsa-miR-92b-3p, hsa-miR-9500
